# sideroblastic anemia 5

Organism: Danio rerio
Source: Alliance of Genome Resources disease annotations
Evidence codes: IEA electronic annotation

A sideroblastic anemia that is characterized by abnormal iron accumulation in the mitochondria or erythroid cells that has material basis in compound heterozygous mutation in the HSCB gene on chromosome 22q12.

Associated genes (1):
- hscb (HscB mitochondrial iron-sulfur cluster cochaperone): implicated via orthology, IEA based on HSCB (Hsa)

Identifier: DOID:0061007
Synonyms: SIDBA5
Parent terms: is a autosomal recessive disease; is a sideroblastic anemia
